# 5-phosphoribose 1-diphosphate biosynthetic process

Organism: Pseudomonas aeruginosa PAO1
Source: Gene Ontology annotations
Aspect: biological process
Evidence codes: IBA biological aspect of ancestor; IEA electronic annotation

The chemical reactions and pathways resulting in the formation of 5-phosphoribose 1-diphosphate, also known as 5-phosphoribosyl-1-pyrophosphate.

Genes annotated directly (2):
- PA3373 (hypothetical protein): involved in, IEA; IBA
- prs (ribose-phosphate pyrophosphokinase): involved in, IBA; IEA

Identifier: GO:0006015
Synonyms: 5-phosphoribose 1-diphosphate anabolism; 5-phosphoribose 1-diphosphate biosynthesis; 5-phosphoribose 1-diphosphate formation; 5-phosphoribose 1-diphosphate synthesis; 5-phosphoribosyl-1-pyrophosphate biosynthesis; 5-phosphoribosyl-1-pyrophosphate biosynthetic process
Parent terms: is a ribose phosphate biosynthetic process; is a 5-phosphoribose 1-diphosphate metabolic process
